Organism: Homo sapiens
Source: miEAA, miRWalk Diseases mature

microRNAs (22):
- hsa-miR-107
- hsa-miR-34a-5p
- hsa-miR-27a-3p
- hsa-miR-301a-3p
- hsa-let-7a-5p
- hsa-miR-520h
- hsa-miR-21-5p
- hsa-miR-29a-3p
- hsa-miR-96-5p
- hsa-miR-144-3p
- hsa-miR-146a-5p
- hsa-miR-370-3p
- hsa-miR-210-3p
- hsa-miR-150-5p
- hsa-miR-212-3p
- hsa-miR-132-3p
- hsa-miR-298
- hsa-miR-200a-3p
- hsa-miR-148a-3p
- hsa-miR-197-3p
- hsa-miR-483-3p
- hsa-miR-200b-3p

microRNA set: Pancreatic Neoplasms
